Organism: Macaca mulatta
Source: Gene Ontology annotations
Aspect: biological process
Evidence codes: IBA biological aspect of ancestor; IEA electronic annotation

Genes annotated directly (2):
- ABCC1 (ATP binding cassette subfamily C member 1): involved in, IEA
- ABCG2 (ATP binding cassette subfamily G member 2): involved in, IBA

GO term: xenobiotic transport across blood-brain barrier
The directed movement of a xenobiotic through the blood-brain barrier.
Identifier: GO:1990962
Parent terms: is a xenobiotic transport; is a transport across blood-brain barrier
